intellectual developmental disorder with macrocephaly, seizures, and speech delay
Homo sapiens, GenCC gene-disease validity submissions

Identifier: MONDO:0032568

Genes (1):
- PAK1 (p21 (RAC1) activated kinase 1): moderate (autosomal dominant, Ambry Genetics); strong (autosomal dominant, Labcorp Genetics (formerly Invitae)) PMID:30290153 PMID:31392718; strong (autosomal dominant, G2P) PMID:30290153; strong (autosomal dominant, PanelApp Australia) PMID:30290153 PMID:31504246; 1 more
